Organism: Gallus gallus
Source: miRDB v6.0
Method: targets predicted by MirTarget, scored from 50 to 100; a score above 80 is most likely real

Predicted targets, score 80 to 90 (72):
- NKX6-2 (NK6 homeobox 2)
- SMAP2 (small ArfGAP2)
- TMED11 (transmembrane emp24 protein transport domain containing 11)
- UBFD1 (ubiquitin family domain containing 1)
- RSPRY1 (ring finger and SPRY domain containing 1)
- GINS3 (GINS complex subunit 3)
- MME (membrane metalloendopeptidase)
- ELFN2 (extracellular leucine rich repeat and fibronectin type III domain containing 2)
- TMEM97 (transmembrane protein 97)
- S100F (S100 calcium binding protein F)
- CD1F (CD1F molecule)
- TBL1XR1 (transducin beta like 1X receptor 1)
- MOB2 (MOB kinase activator 2)
- GPATCH3 (G-patch domain containing 3)
- LUC7L2 (LUC7 like 2, pre-mRNA splicing factor)
- SPEG (SPEG complex locus)
- JMJD6 (arginine demethylase and lysine hydroxylase)
- XKR6 (XK related 6)
- GNAO1 (G protein subunit alpha o1)
- SVOPL (SVOP like)
- TP73 (tumor protein p73)
- ARC (activity regulated cytoskeleton associated protein)
- DAGLA (diacylglycerol lipase alpha)
- CLDN25 (claudin 25)
- PPME1 (protein phosphatase methylesterase 1)
- CCDC90B (coiled-coil domain containing 90B)
- LARP1 (La ribonucleoprotein domain family member 1)
- GRHL2 (grainyhead like transcription factor 2)
- NAA25 (N(alpha)-acetyltransferase 25, NatB auxiliary subunit)
- ONECUT2 (one cut homeobox 2)
- NUP50 (nucleoporin 50)
- RALY (RALY heterogeneous nuclear ribonucleoprotein)
- MBL2 (mannose binding lectin 2)
- WDR89 (WD repeat domain 89)
- PTHLH (parathyroid hormone like hormone)
- KCNAB2 (potassium voltage-gated channel subfamily A regulatory beta subunit 2)
- ERLIN2 (ER lipid raft associated 2)
- LOC428541 (tetraspanin-18-like)
- LOC770277 (D(1B) dopamine receptor-like)
- UGT1A1 (UDP glucuronosyltransferase family 1 member A1)
- PCNX1 (pecanex 1)
- MAT1A (methionine adenosyltransferase 1A)
- RGS7BP (regulator of G-protein signaling 7 binding protein)
- TGFB3 (transforming growth factor beta 3)
- ZC3H3 (zinc finger CCCH-type containing 3)
- SNX24 (sorting nexin 24)
- SRGAP2 (SLIT-ROBO Rho GTPase activating protein 2)
- EDEM3 (ER degradation enhancing alpha-mannosidase like protein 3)
- LOC770026 (OX-2 membrane glycoprotein-like)
- CSMD2 (CUB and Sushi multiple domains 2)
- KLHL15 (kelch like protein 15)
- CCN2 (cellular communication network factor 2)
- PTPN6 (protein tyrosine phosphatase non-receptor type 6)
- CAND2 (cullin associated and neddylation dissociated 2 (putative))
- EIF3I (eukaryotic translation initiation factor 3 subunit I)
- FKBP5 (FK506 binding protein 5)
- BORCS5 (BLOC-1 related complex subunit 5)
- SPG11 (vesicle trafficking associated, spatacsin)
- SEMA5B (semaphorin 5B)
- FMOD (fibromodulin)
- ADH1C (alcohol dehydrogenase 1C (class I), gamma polypeptide)
- MAB21L4 (mab-21 like 4)
- TGFBRAP1 (transforming growth factor beta receptor associated protein 1)
- ITGB2 (integrin subunit beta 2)
- SNX29 (sorting nexin 29)
- AP3D1 (adaptor related protein complex 3 delta 1 subunit)
- ATAD2B (ATPase family, AAA domain containing 2B)
- SEMA5A (semaphorin 5A)
- PIK3C2A (phosphatidylinositol-4-phosphate 3-kinase catalytic subunit type 2 alpha)
- TP53INP1 (tumor protein p53 inducible nuclear protein 1)
- NIPAL2 (NIPA like domain containing 2)
- NCOA5 (nuclear receptor coactivator 5)

Predicted targets, score 90 to 100 (17):
- NBN (nibrin)
- F10 (coagulation factor X)
- ANTXR1 (ANTXR cell adhesion molecule 1)
- SFXN5 (sideroflexin 5)
- FAXC (failed axon connections homolog)
- POMGNT1 (protein O-linked mannose N-acetylglucosaminyltransferase 1 (beta 1,2-))
- RNF32 (ring finger protein 32)
- KLHL9 (kelch like family member 9)
- IGDCC3 (immunoglobulin superfamily DCC subclass member 3)
- SOGA1 (suppressor of glucose, autophagy associated 1)
- USP8 (ubiquitin specific peptidase 8)
- NR5A2 (nuclear receptor subfamily 5 group A member 2)
- LSM11 (LSM11, U7 small nuclear RNA associated)
- SPATA6 (spermatogenesis associated 6)
- LOC421419 (uncharacterized LOC421419)
- KIF21B (kinesin family member 21B)
- RABL2A (RAB, member of RAS oncogene family-like 2A)

Transcript models since retired from RefSeq, score 80 or more (41):
- XM_004941408
- XM_004944058
- XM_004945080
- XM_015277827
- XM_015278239
- XM_015280793
- XM_015281573
- XM_015282265
- XM_015282266
- XM_015282267
- XM_015282763
- XM_015283710
- XM_015284324
- XM_015286135
- XM_015286630
- XM_015287152
- XM_015287498
- XM_015287953
- XM_015288333
- XM_015288338
- XM_015288343
- XM_015288400
- XM_015289136
- XM_015290560
- XM_015292018
- XM_015292021
- XM_015292118
- XM_015292336
- XM_015292337
- XM_015293915
- XM_015294302
- XM_015294452
- XM_015296407
- XM_015296643
- XM_015297662
- XM_015298530
- XM_015299064
- XM_015299237
- XM_415687
- XM_420030
- XM_422275

microRNA: gga-miR-12219-5p
